Organism: Homo sapiens
Source: Enrichr library DepMap CRISPR GeneDependency CellLines 2023
Set type: genes whose CRISPR knockout reduces the fitness of a cancer cell line
Resource: https://depmap.org/

Genes (409):
MRPS7, GZMA, ISCA1, GPAT2, STRIP1, MICB, MEF2C, VPS52, PIM2, PGM3, MRPL24, LCE3A, BCS1L, H3-4, MRPS31, LARP7, CACYBP, IPPK, MRPL22, POU5F1, TRMT10C, SYNCRIP, DIP2B, HSD17B10, ORC2,
ATP5PO, EPOP, MRPL12, MTA2, SSBP1, ZFAND5, SPATA31A7, PARS2, AAAS, MRPL58, HNRNPF, EIF3K, ADSS2, UPF3B, MAPRE1, PGM5, CCDC106, ATXN7L3, ARMC6, NPB, ALG10B, SPTSSA, SH3BP5L, H2AC21, NUP58,
CCDC12, MRPL51, SDHAF2, UQCC3, RPRD2, UAP1, DMRTA2, ARPP19, ALG12, PDPR, ATP1B3, ATP5MC2, COX6B1, PPIP5K1, THRAP3, DCAF6, CIT, FOXK1, HK2, WNT10B, FOXO3, BMPR1A, SET, AGAP9, MUC20,
SELENOH, PHLDB3, IBA57, GART, KIF14, NUP37, FASTKD5, MDH2, TMT1A, SLC2A1, ZNF98, MRPS2, MPDU1, ZNF674, NSUN4, CCNC, OR10A4, KDM5A, TSPAN31, BRD7, VPS54, GATB, MRPL20, UGP2, FLCN,
PDZK1IP1, RRAGA, KRAS, SLC16A1, MTRF1L, OGDHL, RAB13, TMEM165, MRPS25, EFNA3, BMF, MRPL2, PTMS, S100A11, NDUFV1, PRDM1, ZSCAN2, THOC6, AK2, NAMPT, FIRRM, MT1G, EIPR1, ORC3, XRCC2,
AMY2A, HNRNPA1, MAPKAP1, SLC4A7, NPEPPS, IQCF1, CIMAP3, ALG8, GNG5, CA5A, C4orf46, FERMT2, RCOR2, AKIRIN1, SVBP, RARS2, MICOS13, KIF18B, CUL4B, CEP120, LGALS9, CHP1, MAF, C1QBP, CSH2,
IST1, TMEM174, SPOCD1, STAMBP, QRSL1, THAP5, RAB10, NFATC2IP, GLRX5, KRTAP5-3, POU2AF1, MRPL16, OR1E2, IFNA17, MARCHF5, PI4KB, GPI, CCL7, DMKN, CARM1, MEN1, MICOS10, SCG5, CNN2, PRAMEF20,
PYM1, HSP90AB1, TM9SF3, VPS16, SOS1, HCFC1R1, GMNN, CYP4F2, PTBP1, LDB1, SLC25A5, VAPA, CST6, SMARCC1, FARS2, MBD6, OR6C6, RAB6A, CCND2, NSMCE2, SDHAF1, TRIM49D1, HADHA, PIK3CA, PRRC2A,
MRPL14, RPP25L, ADAM11, EMC6, MAP2K2, TSC22D2, RPL41, UBB, NDUFS2, AP3S1, EXT2, NCOA2, VPS39, FBLIM1, ARHGAP45, MRPL50, DAXX, MIMS1, SOCS5, ZW10, GASK1B, SLC25A10, TRIM54, ARID1A, MRPL11,
NME2, KRTAP10-1, PF4, AKT2, TRIP12, CAMKK2, SCYL1, VPS26A, LRRC37B, SEPTIN14, TRUB2, OR5K3, TUFM, ST3GAL1, NSMCE4A, C9orf78, PDCD6, SREK1, NFKBIE, TUBE1, TMEM242, EBPL, OR2L5, OR2B2, OR4C46,
ARID2, GALE, UQCC1, TAF5L, PRDX2, APLP1, ATP5PF, ARID3B, TPM4, IL6ST, KPNA2, TRIM8, NUTM2A, DSTN, MRPS15, VPS45, POLR2M, SMAD7, KRTAP4-3, NDUFA8, INTS15, STAT3, EFR3A, PSME2, UBE2H,
BRD9, ARL8B, CCER2, KIAA2013, MBNL1, MAPK14, CCDC47, CTC1, ZNF217, DPM2, JAK1, SEC62, PHF24, EXTL3, UBALD2, GOLGA6B, WDR26, UBE2S, CHTF18, SLIRP, IQCB1, AHCYL1, HIGD2A, PHC1, TXNL1,
WDR44, EIF3L, ZEB1, NISCH, AGPAT1, EP300, LIAS, SMARCD1, SCGB1D1, INTS14, POTEH, MBTD1, EIF4E2, ZNF285, TNNT2, EXOC7, BCL9, IRS1, UNC50, KAT6A, EXOC2, RNF115, RAB7A, MANF, PRORP,
SLC35B2, ARMC10, DET1, PLEKHM1, COG6, SSBP3, ARHGEF5, SLC33A1, LGI1, FGFR3, ZFP41, MAEA, UXS1, PEX1, COA5, UGDH, ATIC, FBXO11, CEP85, RNF40, ZMYM3, TMSB15A, PCIF1, MIX23, STX4,
ADAT3, PIEZO1, COASY, TJAP1, B3GNT2, RICTOR, NCOA4, H2AC8, LCE1B, C19orf25, COX5B, LSM12, SEC23B, MRPS18B, HELZ, SOX10, NUP35, STXBP3, DLST, GPC2, POLG2, ATP2C1, HEMK2, IRF4, PTTG1,
TADA2A, MZT2B, CS, SMS, ABHD17A, OR7G2, WASHC2C, ALG9, ITPK1, PFAS, REXO2, VTI1B, ATP5MGL, MRPL47, MT2A, CTAGE9, BRPF1, KRTAP9-6, METTL17, TRIM61, MZT2A, MTCH2, MRPL15, SETD2, FAM168A,
AARS2, MAP3K11, KRTAP10-11, CAMLG, NFYA, MAPKAPK5, CCDC85B, KRTAP17-1, DERL2

Gene set: KMS-34
